# Rel (Rel proto-oncogene, NFKB subunit)

Organism: Mus musculus
Source: TFLink, small-scale evidence

Targets (34):
- Bcl2a1a (B cell leukemia/lymphoma 2 related protein A1a): inferred by curator [TRRUST]; PMID 11880364, 29087512
- Bcl2a1d (B cell leukemia/lymphoma 2 related protein A1d): inferred by curator [TRRUST]; PMID 11880364, 29087512; inferred by curator [TRRUST]; PMID 11880364, 29087512
- Birc3 (baculoviral IAP repeat-containing 3): inferred by curator [TRRUST]; PMID 11880364, 29087512
- Ccl2 (C-C motif chemokine ligand 2): inferred by curator [TRRUST]; PMID 29087512, 12218154
- Ccl5 (C-C motif chemokine ligand 5): inferred by curator [TRRUST]; PMID 29087512, 16707500
- Cebpd (CCAAT/enhancer binding protein delta): inferred by curator [TRRUST]; PMID 29087512, 17273900
- E2f3 (E2F transcription factor 3): inferred by curator [TRRUST]; PMID 14627988, 29087512
- Ezh2 (enhancer of zeste 2 polycomb repressive complex 2 subunit): inferred by curator [TRRUST]; PMID 29087512, 25266721
- Foxp3 (forkhead box P3): inferred by curator [TRRUST]; PMID 21371435, 29087512
- Ifng (interferon gamma): inferred by curator [TRRUST]; PMID 17012234, 29087512
- Igk (immunoglobulin kappa chain complex): inferred by curator [TRRUST]; PMID 29087512, 19710460; inferred by curator [TRRUST]; PMID 29087512, 19710460
- Igkv10-96 (immunoglobulin kappa variable 10-96): inferred by curator [TRRUST]; PMID 29087512, 19710460
- Il12a (interleukin 12a): inferred by curator [TRED]; inferred by curator [TRRUST]; PMID 17202159, 15871905, 16166378, 29087512, 11602633
- Il12b (interleukin 12b): inferred by curator [TRED]; inferred by curator [TRRUST]; PMID 17202159, 7565674, 11058167, 16166378, 18523276, 29087512 and 2 more
- Il1b (interleukin 1 beta): chromatin immunoprecipitation assay, inferred by curator [GTRD, TRRUST]; PMID 27924024, 29087512, 10437651
- Il2 (interleukin 2): inferred by curator [TRED]; inferred by curator [TRRUST]; PMID 17202159, 7744006, 29087512, 17641034, 8920856
- Il21 (interleukin 21): inferred by curator [TRRUST]; PMID 29087512, 20639489
- Il23a (interleukin 23, alpha subunit p19): chromatin immunoprecipitation assay, inferred by curator [GTRD, TRRUST]; PMID 19624579, 17982049, 18523276, 27924024, 29087512, 17182554
- Il4 (interleukin 4): inferred by curator [TRRUST]; PMID 29087512, 21890374
- Msx1 (msh homeobox 1): inferred by curator [TRED]; PMID 17202159
- Myc (Myc proto-oncogene, bHLH transcription factor): inferred by curator [TRED]; inferred by curator [TRRUST]; PMID 17202159, 10931834, 12471115, 29087512, 15345217
- Nanos2 (nanos C2HC-type zinc finger 2): inferred by curator [TRRUST]; PMID 8700141, 23646894, 23831355, 24360823, 29087512, 10437651
- Ngb (neuroglobin): inferred by curator [TRRUST]; PMID 29087512, 22239089
- Nol3 (nucleolar protein 3 (apoptosis repressor with CARD domain)): inferred by curator [TRED]; PMID 17202159
- Nos2 (nitric oxide synthase 2, inducible): inferred by curator [TRED]; inferred by curator [TRRUST]; PMID 17202159, 8700141, 23646894, 23831355, 24360823, 29087512 and 1 more
- Pthlh (parathyroid hormone-like peptide): inferred by curator [TRRUST]; PMID 29087512, 17554373
- Rc3h1 (RING CCCH (C3H) domains 1): inferred by curator [TRRUST]; PMID 29087512, 25062971
- Rdh7 (retinol dehydrogenase 7): inferred by curator [TRED]; PMID 17202159
- Rorc (RAR-related orphan receptor gamma): inferred by curator [TRRUST]; PMID 22006976, 29087512
- Sod2 (superoxide dismutase 2, mitochondrial): inferred by curator [TRRUST]; PMID 11880364, 29087512
- Tnf (tumor necrosis factor): inferred by curator [TRED]; inferred by curator [TRRUST]; PMID 17202159, 17012234, 29087512, 10437651
- Tnfaip3 (tumor necrosis factor, alpha-induced protein 3): chromatin immunoprecipitation assay, inferred by curator [GTRD, TRRUST]; PMID 11880364, 29087512, 27924024
- Trgc1 (T cell receptor gamma, constant 1): inferred by curator [TRRUST]; PMID 29087512, 8756615
- Wt1 (WT1 transcription factor): inferred by curator [TRRUST]; PMID 29087512, 9572484
